Gene list: PMC3500769-srep00875-s3.xls-SP1-Time 0 SP1
Species: Homo sapiens
Database: Enrichr library Rummagene transcription factors
Study: PMC3500769
Set type: gene sets mined from supplementary tables of open-access papers
Resource: https://rummagene.com/

Genes (58):
- AMPD1 (adenosine monophosphate deaminase 1)
- APPBP2 (amyloid beta precursor protein binding protein 2)
- ARFGEF2 (ARF guanine nucleotide exchange factor 2)
- BCAS1 (brain enriched myelin associated protein 1)
- BCAS2 (BCAS2 pre-mRNA processing factor)
- BCAS3 (BCAS3 microtubule associated cell migration factor)
- BMP7 (bone morphogenetic protein 7)
- BRIP1 (BRCA1 interacting DNA helicase 1)
- CA4 (carbonic anhydrase 4)
- CASQ2 (calsequestrin 2)
- CHCT1 (CHD1 helical C-terminal domain containing 1)
- CYP24A1 (cytochrome P450 family 24 subfamily A member 1)
- DOK5 (docking protein 5)
- EYA2 (EYA transcriptional coactivator and phosphatase 2)
- HEATR6 (HEAT repeat containing 6)
- HIPK1 (homeodomain interacting protein kinase 1)
- MED13 (mediator complex subunit 13)
- MYO1D (myosin ID)
- NCOA3 (nuclear receptor coactivator 3)
- NHLH2 (nescient helix-loop-helix 2)
- NLE1 (notchless homolog 1)
- NRAS (NRAS proto-oncogene, GTPase)
- NTNG1 (netrin G1)
- OLFML3 (olfactomedin like 3)
- PARD6B (par-6 family cell polarity regulator beta)
- PDE3A (phosphodiesterase 3A)
- PDE4DIP (phosphodiesterase 4D interacting protein)
- PFDN4 (prefoldin subunit 4)
- PMEPA1 (prostate transmembrane protein, androgen induced 1)
- PPM1D (protein phosphatase, Mg2+/Mn2+ dependent 1D)
- PPM1E (protein phosphatase, Mg2+/Mn2+ dependent 1E)
- PREX1 (phosphatidylinositol-3,4,5-trisphosphate dependent Rac exchange factor 1)
- PRMT6 (protein arginine methyltransferase 6)
- RAB22A (RAB22A, member RAS oncogene family)
- RAD51C (RAD51 paralog C)
- RPS6KB1 (ribosomal protein S6 kinase B1)
- RSBN1 (round spermatid basic protein 1)
- SEC22B (SEC22 homolog B, vesicle trafficking protein)
- SKA2 (spindle and kinetochore associated complex subunit 2)
- SLC25A44 (solute carrier family 25 member 44)
- STX16 (syntaxin 16)
- SULF2 (sulfatase 2)
- SYT6 (synaptotagmin 6)
- TBX2 (T-box transcription factor 2)
- TBX4 (T-box transcription factor 4)
- TEX14 (testis expressed 14, intercellular bridge forming factor)
- TRIM33 (tripartite motif containing 33)
- TRIM37 (tripartite motif containing 37)
- TUBD1 (tubulin delta 1)
- USP32 (ubiquitin specific peptidase 32)
- USP6 (ubiquitin specific peptidase 6)
- VANGL1 (VANGL planar cell polarity protein 1)
- VAPB (VAMP associated protein B and C)
- VAV3 (vav guanine nucleotide exchange factor 3)
- VMP1 (vacuole membrane protein 1)
- ZBP1 (Z-DNA binding protein 1)
- ZMYND8 (zinc finger MYND-type containing 8)
- ZNF217 (zinc finger protein 217)
